Organism: Homo sapiens
Source: Alliance of Genome Resources disease annotations
Evidence codes: IAGP association of genotype and phenotype; IEA electronic annotation; IEP expression pattern

Associated genes (11):
- ABCD1 (ATP binding cassette subfamily D member 1): implicated, IAGP; IAGP PMID:8048932 | implicated via orthology, IEA based on Abcd1 (Dme), Abcd1 (Mmu), PXA1 (Sce), PXA2 (Sce), abcd1 (Dre
- ABCD2 (ATP binding cassette subfamily D member 2): implicated via orthology, IEA based on Abcd1 (Dme), PXA1 (Sce), PXA2 (Sce), pmp-4 (Cel)
- ABCD3 (ATP binding cassette subfamily D member 3): implicated via orthology, IEA based on PXA1 (Sce)
- ACSBG1 (acyl-CoA synthetase bubblegum family member 1): implicated via orthology, IEA based on Acsbg1 (Mmu), bgm (Dme), hll (Dme) | marker, IEP PMID:15800013
- ACSBG2 (acyl-CoA synthetase bubblegum family member 2): implicated via orthology, IEA based on bgm (Dme)
- ELOVL1 (ELOVL fatty acid elongase 1): implicated via orthology, IEA based on Elovl7 (Dme)
- ELOVL7 (ELOVL fatty acid elongase 7): implicated via orthology, IEA based on Elovl7 (Dme)
- MMP10 (matrix metallopeptidase 10): marker, IEP PMID:23185624
- MMP2 (matrix metallopeptidase 2): marker, IEP PMID:23185624
- MMP9 (matrix metallopeptidase 9): marker, IEP PMID:23185624
- TIMP1 (TIMP metallopeptidase inhibitor 1): marker, IEP PMID:23185624

Further genes annotated to more specific terms (2):
- ACOX1 (acyl-CoA oxidase 1)
- PEX5 (peroxisomal biogenesis factor 5)

Disease: adrenoleukodystrophy
A leukodystrophy that disrupts the breakdown of very-long-chain fatty acids resulting in progressive brain damage, failure of the adrenal glands and eventually death.
Identifier: DOID:10588
Synonyms: Addison disease and cerebral sclerosis; ALD; ALD (adrenoleukodystrophy); Bronze Schilder disease; diffuse sclerosis; Encephalitis periaxialis concentrica
Parent terms: is a X-linked recessive disease; is a leukodystrophy; is a Metabolic Brain Diseases, Inborn; is a X-Linked Intellectual Developmental Disorders; is a Adrenal Insufficiency; is a peroxisomal disease
Child terms with annotated genes: peroxisomal acyl-CoA oxidase deficiency (1); peroxisome biogenesis disorder 2B (1)
